Set: QUETIAPINE
Species: Homo sapiens
Database: Enrichr library DGIdb Drug Targets 2024
Set type: protein targets of a drug or compound
Resource: https://dgidb.org/

Genes (26):
ANKK1, COMT, CYP3A4, CYP3A43, DRD1, DRD2, DRD3, EIF2AK4, EPM2A, FAAH, GRIN2B, HRH1, HTR1A, HTR2A, HTR2B, HTR2C, KCNMA1, MIR1264, MIR1912, MIR582, MTHFR, PDE4D, RABEP1, RGS4, RIMS1,
SH2B1
